Disease: hyperprolactinemia
Species: Homo sapiens
Database: Rat Genome Database disease ontology annotations
Description: An acquired metabolic disease that has material basis in the presence of abnormally-high levels of prolactin in the blood.
Identifier: DOID:12700
Synonyms: HPRL; Hyperprolactinaemia; hyperprolactinemias; Inappropriate Prolactin Secretion; Inappropriate Prolactin Secretion Syndrome; pregnancy-related A-G syndrome
Parent terms: is a acquired metabolic disease; is a hyperpituitarism
Evidence codes: EXP inferred from experiment; IAGP association of genotype and phenotype; ISO sequence orthology

Genes annotated directly (16):
- ABCC3 (ATP binding cassette subfamily C member 3): ISO PMID:23486593
- DRD2 (dopamine receptor D2): EXP from CTD PMID:15286066 | treatment, ISO PMID:26297122
- GAD1 (glutamate decarboxylase 1): EXP from CTD PMID:7138674
- GDNF (glial cell derived neurotrophic factor): treatment, ISO PMID:20219648
- GNRH1 (gonadotropin releasing hormone 1): EXP from CTD PMID:2204052
- HSD3B1 (hydroxy-delta-5-steroid dehydrogenase, 3 beta- and steroid delta-isomerase 1): ISO PMID:8027581
- HSD3B2 (hydroxy-delta-5-steroid dehydrogenase, 3 beta- and steroid delta-isomerase 2): ISO PMID:2149342
- LHB (luteinizing hormone subunit beta): EXP from CTD PMID:6770916
- PGR (progesterone receptor): susceptibility, IAGP PMID:15807882
- PRL (prolactin): EXP from CTD PMID:17303669; ISO PMID:17303669
- PRLR (prolactin receptor): EXP from CTD; IAGP from ClinVar; IAGP from OMIM; 1 more
- SLC6A3 (solute carrier family 6 member 3): treatment, ISO PMID:26297122
- SRD5A1 (steroid 5 alpha-reductase 1): ISO PMID:18379994
- SRD5A2 (steroid 5 alpha-reductase 2): ISO PMID:18379994
- TBL1XR1 (TBL1X/Y related 1): IAGP from ClinVar PMID:26769062
- TH (tyrosine hydroxylase): ISO PMID:21178126 | treatment, ISO PMID:26297122
